GO term: phenylacetate catabolic process
Species: Xenopus tropicalis
Database: Gene Ontology annotations
Description: The chemical reactions and pathways resulting in the breakdown of phenylacetate.
Identifier: GO:0010124
Synonyms: phenylacetate breakdown; phenylacetate catabolism; phenylacetate degradation
Parent terms: is a xenobiotic catabolic process; is a benzene-containing compound metabolic process; is a monocarboxylic acid catabolic process
Aspect: biological process
Evidence codes: IBA biological aspect of ancestor

Genes annotated directly (1):
- acaa1 (acetyl-CoA acyltransferase 1): involved in, IBA
